# Leukemia_Agirre08_1149genes

Organism: Homo sapiens
Source: GeneSigDB
Tissue: Leukemia
Study organism: Human
Platform: APPLERA
Source paper: PMID 19074828, TableS41

Table S4 Total analysis of genes differently expressed between CD34+ cells

Genes (750):
AAK1, AASS, ABCA3, ABCB1, ABCB6, ABCC8, ABCC9, ABCD1, ABCD3, ACAT2, ACHE, ACO1, ACP1, ACP6, ACSL3, ACTR6, ADA2, ADAM10, ADAMTS9, ADCY8, ADGRL2, AGA, AGO1, AHI1, AIP,
AKAP4, ALPL, AMACR, AMBP, AMELY, AMPD1, ANAPC13, ANKMY1, ANTXR1, ANXA2P3, AP4S1, APBB2, APLP2, ARHGAP11A, ARHGDIG, ARHGEF2, ARHGEF4, ARHGEF7, ARHGEF9, ASAH1, ASCL1, ATF7IP, ATP10D, ATP12A, ATP1B2,
ATP5MC3, ATP5ME, ATP8A1, ATPAF2, ATRNL1, ATRX, AUTS2, BACE1, BCAS1, BCAS3, BCHE, BCKDK, BCR, BFAR, BFSP2, BICRAL, BMP2K, BMP6, BMP8B, BNIP1, BOK, BRAP, BRD2, BRINP1, BTG1,
C11orf24, C2, C6, C7orf25, C8G, CA4, CA7, CACFD1, CACNG2, CALD1, CAMSAP1, CARD10, CAT, CAV1, CBX6, CCK, CCL27, CCL5, CCND1, CCR3, CCR9, CCT8, CD163, CD1C, CD28,
CD37, CD7, CD86, CDC27, CDC42BPA, CDCA4, CDK2, CDK6, CDKN1C, CDX1, CDY1, CEACAM7, CEL, CELSR3, CENPF, CERK, CFAP298-TCP10L, CFAP410, CFLAR, CHAD, CHD3, CHRNA10, CIRBP, CIZ1, CLIC4,
CNGB1, CNKSR1, CNTN6, COL13A1, COL1A2, COL2A1, COL3A1, COL4A5, COL4A6, COLEC12, COMMD10, COPZ2, CORO1B, COX5B, CPA2, CPD, CPSF6, CREB3, CRISP1, CROCC, CRYAB, CSH1, CSRP1, CTBP2, CTDP1,
CTH, CTNND1, CTNS, CTSC, CTSK, CXCL11, CXCR3, CXCR4, CYBRD1, CYP1A1, CYP2A6, CYP2F1, CYP39A1, CYP3A7, CYP7A1, DACH1, DAPK2, DAPK3, DAZAP2, DBP, DCC, DCT, DDX28, DDX52, DEAF1,
DECR2, DEPDC1, DES, DHX9, DIAPH2, DISC1, DLAT, DMPK, DMWD, DNAJB12, DNAJC4, DNM1, DNMT3A, DOC2A, DOCK6, DUSP3, DVL1, DZIP1, DZIP3, ECE2, EDF1, EDIL3, EDN2, EDNRB, EGF,
EGLN1, EGR4, EIF4G2, ELF3, ELK3, ELL2, ELOVL6, ELP1, EPN1, EPOR, EPPIN, ERCC3, ERG, ESD, ETV2, EVI5, EXO1, EXTL3, FANCA, FASTK, FBN1, FBP2, FBXL2, FBXL4, FBXO31,
FBXW2, FCER2, FCHO1, FCN3, FER, FES, FEV, FGF12, FGF17, FGF20, FGFR2, FGL2, FLT3, FN3K, FNBP1, FOXP3, FRAS1, FRZB, FTL, FUBP1, FXYD5, FXYD7, FZD7, FZR1, GABRA4,
GABRB2, GAL3ST4, GALNT14, GAP43, GART, GAS2, GDAP2, GFI1, GGA2, GJB3, GLCE, GLG1, GLO1, GLUD1, GNB5, GNG7, GPR107, GPR21, GPRC5B, GREB1, GRIA2, GRK2, GRK6, GRM1, GRM4,
GRM5, GRN, GRP, GSTM5, GTPBP4, GULP1, GYPE, H2BC11, H6PD, HAAO, HAL, HBP1, HCFC1R1, HDAC4, HEMK1, HFE, HGF, HHEX, HLA-A, HLA-C, HLA-DQA1, HLA-F, HLA-G, HLCS, HMGCS1,
HMX1, HNF4A, HOMER3, HOXA4, HOXA5, HOXA7, HOXB13, HOXB6, HPN, HSD17B1, HSD17B3, HSF1, HSPE1, HTR4, IBTK, IFIT5, IFNA17, IFNAR2, IGF1R, IGFBP5, IGHM, IK, IL2, IL33R, ILKAP,
ILRUN, IMPG1, INA, ING1, INPP5B, INPPL1, INTS15, INVS, IPO13, IRAK4, IRX5, ITGA2, ITGA3, ITGB1, ITGB4, ITGB7, ITPKC, JAK3, JCHAIN, KAT6A, KCNH4, KCNJ10, KCNJ8, KCNQ3, KCNQ4,
KDELR2, KIAA0408, KIF13A, KIF20A, KIF5C, KIR3DL1, KLHL5, KLK2, KLK8, KLRK1, KPNA1, KPNB1, KPTN, KRT24, LAMA4, LAT, LBP, LDB1, LDHC, LDOC1, LIPT1, LMAN2L, LMNA, LMTK2, LOX,
LPAL2, LRCH1, LRFN3, LRP6, LRRFIP2, LY75, MACF1, MACROH2A1, MADD, MAGEA12, MAK, MAN2A1, MANBA, MAOA, MAPK11, MAPK8IP3, MAPKAP1, MARCO, MASP1, MB, MCAM, MCFD2, MCM3AP, MDM2, MEAK7,
MELK, MFAP5, MIA2, MLANA, MMP23A, MMRN1, MNAT1, MOGAT2, MR1, MRPL13, MRPL15, MS4A4A, MS4A6A, MSH5, MT1A, MT2A, MTAP, MTMR4, MTMR7, MTRF1L, MTX2, MUC1, MUC3A, MUC4, MYB,
MYBL1, MYBPH, MYCL, MYCLP1, MYLIP, MYO1D, MYOD1, MYT1, NAP1L2, NCBP1, NCOR1, NCR2, NDST3, NDST4, NDUFA5, NEB, NEBL, NET1, NEURL1, NFATC1, NFIX, NGB, NIPA2, NOVA1, NOX4,
NPHS2, NPPB, NPY1R, NR3C1, NR6A1, NRF1, NRP1, NRXN1, NSF, NTRK2, NTRK3, NUP210, NUP88, OAS1, OAT, OCLN, OCRL, OPN3, OR11A1, OSBPL1A, OSBPL3, OVOL1, OXCT1, P2RY6, PACRG,
PAFAH2, PAK5, PALMD, PAWR, PBXIP1, PC, PCBP1, PCDHA5, PCDHA9, PCDHGC3, PDCD6, PDE4A, PDE4C, PDE7B, PDE8B, PDGFC, PDYN, PECAM1, PEX10, PFDN2, PFKFB4, PGA5, PGAP1, PGK1, PHF10,
PHF2, PHKB, PHTF1, PIGH, PIGK, PIGO, PIK3R1, PIK3R2, PIP5K1B, PIP5K1C, PKD1, PLA2G1B, PLCB1, PLCG1, PLD1, PLPBP, PLPP1, PLS1, PLXNA3, PMAIP1, PML, PMS2, PNLIPRP1, POLD1, POMT1,
POP4, POU2F2, PPFIBP1, PPM1F, PPP3CC, PRDX3, PRKCA, PRKG1, PRRX2, PRSS2, PRSS3, PSCA, PSG2, PSMB2, PSMC1, PTCRA, PTGDS, PTGS1, PTHLH, PTN, PTOV1, PTP4A1, PTPN2, PTPN4, PTPRA,
PTPRD, PUM2, PVR, QKI, QTGAL, RAB11FIP2, RAB14, RAB15, RAB22A, RAB27A, RAB32, RAB35, RABAC1, RABEP2, RABGAP1, RACGAP1, RAP1GDS1, RARG, RASSF1, RB1CC1, RBBP6, RBM19, RBM4, RBM7, RBP1,
REL, RFC2, RFXAP, RGS12, RIOX1, RND1, RNF10, RNF103, RNF24, RNF39, RNGTT, RPL5, RPS6KA6, RRAD, RRAS2, RREB1, RRN3, RUBCNL, RXRB, S100B, SAP18, SATB2, SCAND1, SCEL, SCNN1A,
SCRN3, SEC24A, SECTM1, SEL1L, SELENOP, SEMA3B, SEMA4G, SEMA5A, SENP7, SERPINF1, SERTAD2, SH2D1A, SH2D2A, SHH, SKIL, SKP2, SLBP, SLC12A2, SLC12A7, SLC16A3, SLC22A17, SLC25A14, SLC2A2, SLC35D2, SLC35E3,
SLC35G2, SLC35G6, SLC35H1, SLC4A5, SLC7A8, SMAD5, SMARCA4, SMARCB1, SMARCD1, SMPD2, SMUG1, SNAP25, SNAPC4, SNCAIP, SNRPN, SNX3, SOCS1, SOCS7, SORL1, SOX13, SPATA1, SPHK2, SPRR1A, SPRR2C, SPTAN1,
SPTB, SQLE, SSR2, SSTR3, SSX2IP, SSX4, ST14, STAT3, STAT4, STATH, STK38, SUMO1, SUMO3, SYN3, TACR1, TAF6, TARDBP, TASL, TASOR2, TBC1D13, TBC1D5, TBCC, TBPL1, TCF4, TERT,
TFAM, TFAP2A, TFEB, TGFB2, THAP4, THAP9, THOC2, TIAM2, TIMM17A, TLE2, TLL2, TLR3, TLX1, TM9SF4, TMEM254, TMPRSS5, TNFRSF21, TNIK, TNP2, TOP1, TOP2A, TOR1B, TRAPPC12, TREML2, TRIB2,
TRIM14, TRIM5, TRIM9, TRIO, TRIP6, TRPC3, TRPM3, TSBP1, TSC2, TSKS, TTC9, UBE2D2, UBE2I, UBE3A, UCP1, UGT2A1, UNC5B, USF2, USP1, USP14, USP9X, VAMP2, VBP1, VCY1B, VIP,
VIPR2, VRK3, WARS1, WDFY3, WIZ, WNT2B, XPNPEP2, YWHAH-AS1, ZDHHC3, ZFP36L2, ZFPL1, ZFYVE26, ZFYVE9, ZHX2, ZMYND10, ZNF180, ZNF219, ZNF23, ZNF236, ZNF407, ZNF423, ZNF45, ZNF451, ZNF592, ZNF623
